Gene list: PMC5915057 F5
Species: Homo sapiens
Database: Enrichr library PFOCR Pathways 2023
Study: PMC5915057
Set type: genes read from a pathway figure of a published paper
Resource: https://pfocr.wikipathways.org/

Genes (68):
ABRACL, ADAM19, ASPM, ATF4, AURKB, BAG2, BCKDHB, BCL3, BLM, BTG2, CCL12, CCL2, CCNA2, CDC20, CEBPB, CLU, COL18A1, CPT2, CTH, DDIT3, E2F1, E2F7, EDN2, ELK3, ETV5,
ETV6, FDXR, GBE1, GINS2, HES2, HES7, ID1, IRX3, JUNB, KLF4, MCM3, MITF, MMP16, MXI1, MYC, MYO10, NCAPD2, NF1, NFIB, NFKB2, PBX1, PCNA, PHYH, POLD1, POLD3,
POLR2E, PRDX2, PRIM1, PRIM2, PROM1, PRR15L, RFC3, RNF4, SMAD3, TGIF1, TPM1, TYMS, VDR, WWC1, XBP1, ZFP703, ZMAT3, ZNF703
